extracellular matrix structural constituent conferring tensile strength
Sus scrofa, Gene Ontology annotations

A constituent of the extracellular matrix that enables the matrix to resist longitudinal stress.

Identifier: GO:0030020
Parent terms: is a extracellular matrix structural constituent
Aspect: molecular function
Evidence codes: IBA biological aspect of ancestor; IEA electronic annotation; RCA reviewed computational analysis

Genes annotated directly (5):
- COL4A2 (collagen type IV alpha 2 chain): enables, IBA; RCA (occurs in heart left ventricle) PMID:22261194
- COL6A5 (collagen type VI alpha 5 chain): enables, RCA (occurs in heart left ventricle) PMID:22261194
- COL4A1 (collagen type IV alpha 1 chain): enables, IBA; IEA
- COL15A1 (collagen type XV alpha 1 chain): enables, IBA; RCA (occurs in heart left ventricle) PMID:22261194
- COL7A1 (collagen type VII alpha 1 chain): enables, IBA; RCA (occurs in heart left ventricle) PMID:22261194

Genes annotated directly: enables, IBA (25):
- COL10A1 (collagen type X alpha 1 chain)
- COL24A1 (collagen type XXIV alpha 1 chain)
- COL28A1 (collagen type XXVIII alpha 1 chain)
- COL4A5 (collagen type IV alpha 5 chain)
- COL9A1 (collagen type IX alpha 1 chain)
- COL9A3 (collagen type IX alpha 3 chain)
- COL18A1 (collagen type XVIII alpha 1 chain)
- COL16A1 (collagen type XVI alpha 1 chain)
- COL22A1 (collagen type XXII alpha 1 chain)
- COL23A1 (collagen type XXIII alpha 1 chain)
- COL11A1 (collagen type XI alpha 1 chain)
- COL4A3 (collagen type IV alpha 3 chain)
- COL1A1 (collagen type I alpha 1 chain)
- COL5A3 (collagen type V alpha 3 chain)
- EMID1 (EMI domain containing 1)
- SCARA3 (scavenger receptor class A member 3)
- COL8A2 (collagen type VIII alpha 2 chain)
- COL19A1 (collagen type XIX alpha 1 chain)
- COL17A1 (collagen type XVII alpha 1 chain)
- COL5A1 (collagen type V alpha 1 chain)
- COL9A2 (collagen type IX alpha 2 chain)
- COL4A4 (collagen type IV alpha 4 chain)
- COL1A2 (collagen type I alpha 2 chain)
- COL27A1 (collagen type XXVII alpha 1 chain)
- COL4A6 (collagen type IV alpha 6 chain)
